GO term: prostaglandin receptor activity
Species: Mus musculus
Database: Gene Ontology annotations
Description: Combining with a prostaglandin (PG) to initiate a change in cell activity.
Identifier: GO:0004955
Parent terms: is a prostanoid receptor activity
Child terms with annotated genes: prostaglandin J receptor activity (2); prostaglandin D receptor activity (2); prostaglandin E receptor activity (5); prostaglandin F receptor activity (2); prostacyclin receptor activity (2)
Aspect: molecular function
Evidence codes: IDA direct assay; IEA electronic annotation

Genes annotated directly (1):
- Slc22a22 (solute carrier family 22 (organic cation transporter), member 22): enables, IDA PMID:20448048

Genes annotated directly: enables, IEA (4):
Ptger4, Ptgfr, Ptger1, Ptger3

Further genes annotated to more specific terms (6):
Ptgdr, Ptger2, Ptgir, Ptgdr2, Ppard, Hpgd
